Gene list: TG(15:0/20:2n6/18:1(11Z))
Species: Homo sapiens
Database: Harmonizome dataset HMDB Metabolites of Enzymes
Link: http://www.hmdb.ca/metabolites/HMDB43461
Set type: metabolite
Association: protein-metabolite associations by manual literature curation
Measurement: association by literature curation

Genes (34):
APOA1, APOA4, APOA5, APOB, APOC3, APOE, CD36, CEL, CES1, CETP, CPT1A, CPT1B, CPT2, DGAT1, DGAT2, LIPA, LIPC, LIPE, LIPF, LIPG, LPL, MGLL, MOGAT1, MOGAT2, MOGAT3,
MTTP, P4HB, PLB1, PNLIP, PNLIPRP1, PNLIPRP2, PNPLA3, PNPLA4, SLC27A1
